Gene list: CSF1
Species: Homo sapiens
Database: Harmonizome dataset Guide to Pharmacology Protein Ligands of Receptors
Description: colony stimulating factor 1 (macrophage). The protein encoded by this gene is a cytokine that controls the production, differentiation, and function of macrophages. The active form of the protein is found extracellularly as a disulfide-linked homodimer, and is thought to be produced by proteolytic cleavage of membrane-bound precursors. The encoded protein may be involved in development of the placenta. Alternate splicing results in multiple transcript variants. [provided by RefSeq, Sep 2011] (NCBI Entrez Gene Database, 1435)
Link: http://www.guidetopharmacology.org/GRAC/LigandDisplayForward?ligandId=1435
Set type: ligand (protein)
Association: receptor-ligand (protein) associations by expert curation
Measurement: association by literature curation

Genes (1):
CSF1R
